# ASB6

Organism: Homo sapiens
Source: miEAA, miRTarBase mature

microRNAs (99):
- hsa-miR-1225-3p
- hsa-miR-1233-3p
- hsa-miR-1233-5p
- hsa-miR-1247-3p
- hsa-miR-1301-3p
- hsa-miR-130b-3p
- hsa-miR-143-5p
- hsa-miR-148a-3p
- hsa-miR-148b-3p
- hsa-miR-149-3p
- hsa-miR-152-3p
- hsa-miR-155-5p
- hsa-miR-16-5p
- hsa-miR-1825
- hsa-miR-1827
- hsa-miR-185-3p
- hsa-miR-1908-5p
- hsa-miR-2355-5p
- hsa-miR-24-3p
- hsa-miR-299-3p
- hsa-miR-3178
- hsa-miR-320a-3p
- hsa-miR-320b
- hsa-miR-320c
- hsa-miR-320d
- hsa-miR-342-5p
- hsa-miR-3612
- hsa-miR-3649
- hsa-miR-3675-5p
- hsa-miR-3940-3p
- hsa-miR-3941
- hsa-miR-3944-5p
- hsa-miR-4257
- hsa-miR-4283
- hsa-miR-4284
- hsa-miR-4429
- hsa-miR-4453
- hsa-miR-4486
- hsa-miR-4489
- hsa-miR-4492
- hsa-miR-4498
- hsa-miR-4505
- hsa-miR-4508
- hsa-miR-4538
- hsa-miR-4648
- hsa-miR-4649-3p
- hsa-miR-4651
- hsa-miR-4654
- hsa-miR-466
- hsa-miR-4660
- hsa-miR-4664-5p
- hsa-miR-4672
- hsa-miR-4701-5p
- hsa-miR-4706
- hsa-miR-4722-5p
- hsa-miR-4728-5p
- hsa-miR-4731-3p
- hsa-miR-4749-5p
- hsa-miR-4761-5p
- hsa-miR-4768-3p
- hsa-miR-4769-5p
- hsa-miR-4801
- hsa-miR-5001-5p
- hsa-miR-5047
- hsa-miR-519a-3p
- hsa-miR-519b-3p
- hsa-miR-519c-3p
- hsa-miR-5787
- hsa-miR-588
- hsa-miR-608
- hsa-miR-615-3p
- hsa-miR-650
- hsa-miR-663a
- hsa-miR-6716-5p
- hsa-miR-6737-5p
- hsa-miR-6747-5p
- hsa-miR-6777-5p
- hsa-miR-6778-5p
- hsa-miR-6785-5p
- hsa-miR-6787-5p
- hsa-miR-6791-5p
- hsa-miR-6796-3p
- hsa-miR-6804-5p
- hsa-miR-6808-5p
- hsa-miR-6809-5p
- hsa-miR-6812-5p
- hsa-miR-6819-5p
- hsa-miR-6825-5p
- hsa-miR-6873-5p
- hsa-miR-6883-5p
- hsa-miR-6889-5p
- hsa-miR-6890-5p
- hsa-miR-6893-5p
- hsa-miR-762
- hsa-miR-7977
- hsa-miR-9-3p
- hsa-miR-940
- hsa-miR-941
- hsa-miR-9500
